GO0016272 prefoldin complex
Homo sapiens, miEAA, miRWalk GO mature

microRNAs (21):
hsa-miR-30c-5p, hsa-miR-193b-3p, hsa-miR-130b-3p, hsa-miR-155-5p, hsa-miR-21-5p, hsa-miR-106b-5p, hsa-miR-93-5p, hsa-miR-361-5p, hsa-miR-16-5p, hsa-miR-210-3p, hsa-miR-1-3p, hsa-miR-324-5p, hsa-miR-92a-3p, hsa-miR-598-3p, hsa-miR-149-5p, hsa-miR-320a-3p, hsa-miR-93-3p, hsa-miR-19b-3p, hsa-miR-122-5p, hsa-miR-26b-5p, hsa-miR-615-3p
